GO term: positive regulation of endothelial cell apoptotic process
Species: Canis lupus familiaris
Database: Gene Ontology annotations
Description: Any process that activates or increases the frequency, rate or extent of endothelial cell apoptotic process.
Identifier: GO:2000353
Synonyms: positive regulation of apoptosis of endothelial cells; positive regulation of endothelial cell programmed cell death by apoptosis; positive regulation of killing of endothelial cells; positive regulation of programmed cell death of endothelial cells by apoptosis; positive regulation of programmed cell death, endothelial cells
Parent terms: is a positive regulation of apoptotic process; is a regulation of endothelial cell apoptotic process
Regulates: positively regulates endothelial cell apoptotic process
Aspect: biological process
Evidence codes: IBA biological aspect of ancestor; IEA electronic annotation

Genes annotated directly (1):
- ECSCR (endothelial cell surface expressed chemotaxis and apoptosis regulator): involved in, IBA; IEA

Genes annotated directly: involved in, IEA (10):
TGFB1, CD40LG, ITGA4, PDCD4, PRKCI, NGFR, RGCC, THBS1, FASLG, PLCG1
